Organism: Homo sapiens
Source: Enrichr library Rummagene transcription factors
Set type: gene sets mined from supplementary tables of open-access papers
Resource: https://rummagene.com/

Genes (9):
- ADORA2A (adenosine A2a receptor)
- ATP1A2 (ATPase Na+/K+ transporting subunit alpha 2)
- EPHB4 (EPH receptor B4)
- GNA12 (G protein subunit alpha 12)
- JUP (junction plakoglobin)
- LYN (LYN proto-oncogene, Src family tyrosine kinase)
- P2RX2 (purinergic receptor P2X 2)
- PPP1R1A (protein phosphatase 1 regulatory inhibitor subunit 1A)
- RHOA (ras homolog family member A)

Gene set: PMC3102637-1471-2105-12-99-S2.XLSX-11 Sigpathways In AA P 0 001-Unnamed 40 TEAD1
Study: PMC3102637
